Organism: Homo sapiens
Source: GTRD 20.06 (part 3 of 4)
Method: at least one ChIP-seq meta-cluster of the factor in the promoter, -1000 to +100 bp from the transcription start site

Bound genes, continued:
IGF2R, IGFLR1, IGHA1, IGHMBP2, IGHV3-63, IGKV4-1, IGLL1, IGLV4-69, IGLV6-57, IGLVI-70, IGLVV-66, IK, IKBIP, IKBKB, IKBKB-DT, IKBKG, IKZF1, IKZF2, IKZF3, IKZF4, IKZF5, IL10RA, IL10RB, IL11RA, IL12A,
IL12A-AS1, IL12RB1, IL12RB2, IL13, IL13RA1, IL15, IL15RA, IL16, IL17RA, IL17RB, IL17RC, IL17RD, IL18R1, IL18RAP, IL1R1, IL1R2, IL1RN, IL21R, IL23A, IL23R, IL27, IL27RA, IL2RA, IL2RB, IL2RG,
IL32, IL34, IL40, IL4I1, IL4R, IL5, IL5RA, IL6R-AS1, IL6ST, IL6ST-DT, IL7, IL7R, IL9R, ILF3, ILF3-DT, ILK, ILKAP, ILRUN, ILRUN-AS1, IMMP1L, IMMP2L, IMMT, IMP3, IMPA1, IMPA2,
IMPACT, IMPDH1, IMPDH2, INAFM1, INAFM2, INAVA, INCA1, INF2, ING1, ING2, ING2-DT, ING5, INHA, INHBA, INHBE, INKA2, INO80, INO80B, INO80B-WBP1, INO80C, INO80E, INPP1, INPP4B, INPP5A, INPP5B,
INPP5D, INPP5E, INPP5F, INPPL1, INSIG1, INSIG1-DT, INSIG2, INTS1, INTS10, INTS11, INTS12, INTS13, INTS14, INTS15, INTS2, INTS3, INTS6, INTS6-AS1, INTS9, INTU, IP6K1, IP6K2, IPCEF1, IPMK, IPO11,
IPO13, IPO4, IPO5, IPO7, IPPK, IQANK1, IQCB1, IQCC, IQCE, IQCH, IQCH-AS1, IQCN, IQGAP1, IQGAP2, IQGAP2-AS1, IQSEC1, IQUB, IRAG1-AS1, IRAG2, IRAK2, IRAK3, IREB2, IRF1, IRF2, IRF2-DT,
IRF2BP1, IRF2BP2, IRF2BPL, IRF3, IRF4, IRF5, IRF6, IRF7, IRF8, IRF9, IRGQ, IRX4, ISCA1, ISG15, ISG20, ISG20L2, ISL1-DT, ISL2, ISOC2, IST1, ISYNA1, ITCH, ITFG1, ITFG2-AS1, ITGA1,
ITGA3, ITGA4, ITGAE, ITGAL, ITGAV, ITGAX, ITGB1, ITGB1-DT, ITGB1BP1, ITGB2, ITGB3, ITGB3BP, ITGB4, ITGB6, ITGB7, ITGB8, ITIH1, ITM2A, ITM2BP1, ITPA, ITPK1, ITPKA, ITPKB-IT1, ITPR1, ITPR1-DT,
ITPR2, ITPRID2, ITPRIP, ITSN1, ITSN2, IVD, IVL, IVNS1ABP, IZUMO1, IZUMO4, JADE1, JADE2, JAG1, JAG2, JAK2, JAK3, JAKMIP1, JAKMIP1-DT, JAML, JARID2, JDP2, JKAMP, JMJD1C, JMJD4, JMJD6,
JMJD8, JMY, JOSD1, JOSD2, JPT1, JPT2, JPX, JRK, JSRP1, JUN, JUNB, JUND, JUP, KANK2, KANK3, KANSL1, KANSL1-AS1, KANSL1L, KANSL2, KANSL3, KARS1, KAT14, KAT2A, KAT2B, KAT6A,
KAT6B, KAT7, KATNA1, KATNBL1, KAZALD1, KAZALD1-DT, KAZN, KBTBD11-OT1, KBTBD2, KBTBD4, KBTBD6, KBTBD6-DT, KCMF1, KCNA2, KCNAB1, KCNAB2, KCNB1, KCNC4-DT, KCNG3, KCNH1, KCNH2, KCNH3, KCNH4, KCNIP2, KCNIP2-AS1,
KCNIP3, KCNJ5-AS1, KCNK1, KCNK4-CATSPERZ, KCNK5, KCNK7, KCNMB4, KCNN1, KCNN3, KCNQ1OT1, KCNQ5, KCNS3, KCTD1, KCTD10, KCTD11, KCTD13, KCTD14, KCTD15, KCTD17, KCTD18, KCTD2, KCTD20, KCTD21, KCTD21-AS1, KCTD5,
KCTD6, KCTD7, KCTD9, KDELR1, KDELR2, KDM1A, KDM2A, KDM2B, KDM3A, KDM3B, KDM4A, KDM4C, KDM5A, KDM5B, KDM5C, KDM6B, KDM7A, KDM7A-DT, KDM8, KEAP1, KGD4, KHDC1, KHDC1-AS1, KHDRBS1, KHDRBS3,
KHK, KHNYN, KHSRP, KIAA0232, KIAA0513, KIAA0753, KIAA0930, KIAA1191, KIAA1217, KIAA1328, KIAA1549L, KIAA1586, KIAA1671, KIAA1958, KIAA2013, KIF13A, KIF13B, KIF14, KIF16B, KIF18A, KIF18B, KIF1B, KIF1C, KIF21A, KIF26A,
KIF26B, KIF27, KIF3B, KIF5B, KIF6, KIF9, KIFC1, KIFC2, KIFC3, KIN, KIR3DX1, KIRREL3, KLC1, KLC2, KLC4, KLF1, KLF10, KLF11, KLF13, KLF16, KLF2, KLF2-DT, KLF6, KLHDC1, KLHDC4,
KLHDC8A, KLHDC8B, KLHDC9, KLHL11, KLHL18, KLHL2, KLHL20, KLHL21, KLHL22, KLHL24, KLHL27, KLHL32, KLHL35, KLHL36, KLHL42, KLHL5, KLHL6, KLHL8, KLHL9, KLKB1, KLKP1, KLLN, KLRD1, KLRG1, KLRK1,
KLRK1-AS1, KMT2A, KMT2B, KMT2C, KMT2D, KMT2E, KMT5A, KMT5B, KMT5C, KPNA1, KPNA3, KPNA6, KPNB1, KPNB1-DT, KPTN, KRABD2, KRABD3, KRAS, KREMEN1, KREMEN2, KRI1, KRIT1, KRR1, KRT15, KRT18,
KRT77, KRT8, KRT80, KRT8P12, KRTAP12-5P, KRTAP2-4, KRTAP6-1, KRTCAP2, KRTCAP3, KRTDAP, KSR1, KSR2, KTN1, KTN1-AS1, KXD1, KYAT1, L2HGDH, L3HYPDH, L3MBTL1, LACC1, LACTB, LACTB2, LACTB2-AS1, LAGE3, LAIR1,
LAMA2, LAMA3, LAMA5, LAMB1, LAMB2, LAMC1, LAMC3, LAMP1, LAMP2, LAMTOR1, LAMTOR2, LAMTOR3, LAMTOR4, LAMTOR5, LAMTOR5-AS1, LANCL1, LANCL2, LAP3, LAPTM4B, LAPTM5, LARGE1, LARP1, LARP1B, LARP4, LARP4B,
LARP7, LARS2, LAS1L, LASP1, LAT2, LATS1, LATS2, LBH, LBHD1, LBX1-AS1, LCA5L, LCAT, LCK, LCLAT1, LCN10, LCN15, LCN8, LCOR, LCORL, LCP1, LCT-AS1, LDAH, LDB1, LDB3, LDC1P,
LDHA, LDHD, LDLR, LDLRAD3, LDLRAD4, LDLRAP1, LEF1-AS1, LEMD2, LEPR, LEPROT, LETM1, LETMD1, LFNG, LGALS1, LGALS3, LGALS8, LGALS8-AS1, LGMN, LGR4, LHCGR, LHPP, LIAT1, LIG4, LILRB1, LILRB4,
LILRP2, LIMA1, LIMD1, LIMD2, LIMK1, LIMS1, LIN28A, LIN28B, LIN37, LIN54, LIN7B, LIN7C, LINC-PINT, LINC00240, LINC00261, LINC00339, LINC00463, LINC00466, LINC00467, LINC00471, LINC00494, LINC00515, LINC00578, LINC00620, LINC00635,
LINC00656, LINC00662, LINC00665, LINC00667, LINC00680, LINC00852, LINC00877, LINC00881, LINC00886, LINC00908, LINC00926, LINC00928, LINC00933, LINC00937, LINC00964, LINC00972, LINC01010, LINC01053, LINC01091, LINC01101, LINC01124, LINC01126, LINC01128, LINC01132, LINC01134,
LINC01145, LINC01152, LINC01206, LINC01215, LINC01227, LINC01258, LINC01270, LINC01275, LINC01315, LINC01317, LINC01348, LINC01353, LINC01360, LINC01366, LINC01399, LINC01410, LINC01431, LINC01435, LINC01465, LINC01480, LINC01485, LINC01506, LINC01531, LINC01547, LINC01553,
LINC01562, LINC01585, LINC01607, LINC01619, LINC01623, LINC01629, LINC01635, LINC01664, LINC01679, LINC01686, LINC01703, LINC01707, LINC01775, LINC01778, LINC01779, LINC01852, LINC01871, LINC01890, LINC01923, LINC01962, LINC01964, LINC01970, LINC01978, LINC01990, LINC02028,
LINC02043, LINC02090, LINC02105, LINC02139, LINC02166, LINC02174, LINC02175, LINC02202, LINC02227, LINC02236, LINC02256, LINC02265, LINC02274, LINC02288, LINC02323, LINC02352, LINC02356, LINC02361, LINC02363, LINC02391, LINC02392, LINC02408, LINC02453, LINC02541, LINC02550,
LINC02579, LINC02583, LINC02608, LINC02614, LINC02642, LINC02709, LINC02724, LINC02739, LINC02777, LINC02846, LINC02851, LINC02863, LINC02898, LINC02901, LINC02909, LINC02920, LINC02955, LINC02961, LINC02963, LINC02980, LINC02981, LINC02984, LINC02987, LINC03009, LINC03017,
LINC03034, LINC03040, LINC03052, LINC03062, LINC03125, LINC03143, LINC03146, LINC03227, LINC03235, LINS1, LIPA, LIPC, LIPT1, LIPT2, LIPT2-AS1, LITAF, LITATS1, LIX1, LIX1L-AS1, LLGL1, LLGL2, LLPH-DT, LMBR1, LMBR1L, LMF1,
LMF2, LMNA, LMNB1, LMNB1-DT, LMNB2, LMO4, LMTK1, LNCATV, LNCMB1, LNCOC1, LNCOG, LNP1, LNPEP, LNPK, LNX2, LOC100128052, LOC100130357, LOC100131496, LOC100287148, LOC100419616, LOC100421465, LOC100421468, LOC100422398, LOC100422399, LOC100505942,
LOC100506235, LOC100507053, LOC100507250, LOC100652758, LOC100996660, LOC101926907, LOC101927018, LOC101927143, LOC101927344, LOC101927572, LOC101927588, LOC101927608, LOC101927687, LOC101927702, LOC101927708, LOC101927993, LOC101928008, LOC101928053, LOC101928450, LOC101928893, LOC101929268, LOC101929270, LOC101929408, LOC101929536, LOC101929566,
LOC101929609, LOC102723690, LOC102723701, LOC102723834, LOC105369167, LOC105369728, LOC105369908, LOC105370047, LOC105370103, LOC105370460, LOC105370489, LOC105370532, LOC105370777, LOC105370792, LOC105370921, LOC105370947, LOC105371062, LOC105371279, LOC105371430, LOC105371574, LOC105371734, LOC105371773, LOC105372295, LOC105372480, LOC105373346,
LOC105373418, LOC105373496, LOC105373888, LOC105374796, LOC105374971, LOC105375743, LOC105375875, LOC105375878, LOC105375903, LOC105375924, LOC105376314, LOC105378482, LOC105379327, LOC107984643, LOC107984948, LOC107986453, LOC112267992, LOC112268411, LOC122526780, LOC124900193, LOC124900205, LOC124900212, LOC124900217, LOC124900228, LOC124900275,
LOC124900285, LOC124900300, LOC124900305, LOC124900316, LOC124900339, LOC124900375, LOC124900406, LOC124900414, LOC124900538, LOC124901355, LOC124901582, LOC124902062, LOC124902629, LOC124902860, LOC124902923, LOC124903031, LOC124903372, LOC124903629, LOC124903667, LOC124903956, LOC124904039, LOC124904048, LOC124904154, LOC124904478, LOC124904522,
LOC124904631, LOC124904642, LOC124904671, LOC124904695, LOC124904890, LOC124904917, LOC124904983, LOC124905134, LOC124905170, LOC124906209, LOC124906346, LOC124906712, LOC124906892, LOC124907725, LOC124909376, LOC127814295, LOC284788, LOC375196, LOC388282, LOC392266, LOC392787, LOC645967, LOC646012, LOC730668, LOC93429,
LOH12CR2, LONP2, LONRF1, LONRF3, LOX, LOXL3, LPCAT1, LPCAT3, LPCAT4, LPGAT1, LPGAT1-AS1, LPIN1, LPIN2, LPXN, LRBA, LRCH1, LRCH3, LRCH4, LRFN4, LRIG1, LRIG2-DT, LRIG3, LRMDA, LRP1, LRP10,
LRP11, LRP12, LRP2BP, LRP3, LRP4-AS1, LRP5, LRP5L, LRP6, LRR1, LRRC14, LRRC20, LRRC23, LRRC26, LRRC27, LRRC28, LRRC3-DT, LRRC34, LRRC37A3, LRRC37A5P, LRRC37A6P, LRRC37B, LRRC41, LRRC43, LRRC47, LRRC49,
LRRC4C, LRRC51, LRRC56, LRRC57, LRRC58, LRRC59, LRRC61, LRRC71, LRRC75A, LRRC75B, LRRC8A, LRRC8B, LRRC8C-DT, LRRC8D, LRRCC1, LRRD1, LRRFIP1, LRRFIP2, LRRK2, LRRTM3, LRSAM1, LRTM1, LRTM2, LRWD1, LSM1,
LSM14A, LSM14B, LSM2, LSM4, LSM5, LSM6, LSM8, LSP1, LSR, LST1, LTAP1, LTB4R, LTBP2, LTBP3, LTBP4, LTBR, LTK, LTN1, LTO1, LTV1, LUC7L2, LUC7L3, LURAP1L-AS1, LY6K, LY75,
LY75-CD302, LY86, LY86-AS1, LY9, LYL1, LYLDT1, LYN, LYNX1, LYPD6, LYPLA1, LYPLA2, LYPLAL1, LYPLAL1-DT, LYRM1, LYRM4, LYRM9, LYSMD3, LYSMD4, LYST, LZIC, LZTFL1, LZTR1, LZTS2, M6PR, MACC1,
MACIR, MACO1, MACROD1, MACROH2A1, MAD1L1, MAD2L1, MAD2L1BP, MAD2L2, MADCAM1, MAEA, MAF1, MAFF, MAFG, MAFK, MAGI1, MAGI2, MAGIX, MAGOH, MAGOH-DT, MAGOHB, MAIP1, MAK, MAK16, MALAT1, MALT1,
MALT1-AS1, MAMDC4, MAML2, MAN1A1, MAN1A2, MAN1B1, MAN1C1, MAN2A2, MAN2B2, MAN2C1, MANBAL, MANEAL, MANF, MANSC1, MAP1LC3B, MAP1LC3B2, MAP1S, MAP2K2, MAP2K3, MAP2K4P1, MAP2K5, MAP2K5-DT, MAP2K6, MAP2K7, MAP3K1,
MAP3K11, MAP3K12, MAP3K14, MAP3K2, MAP3K2-DT, MAP3K21, MAP3K3, MAP3K5, MAP3K6, MAP3K7, MAP3K7CL, MAP3K8, MAP4, MAP4K1, MAP4K3, MAP4K3-DT, MAP4K4, MAP4K5, MAP6, MAP7, MAP7-AS1, MAP7D1, MAPDA, MAPK1, MAPK10,
MAPK11, MAPK12, MAPK14, MAPK1IP1L, MAPK6, MAPK6-DT, MAPK7, MAPK8, MAPK8IP1, MAPK8IP2, MAPK8IP3, MAPK9, MAPK9-DT, MAPKAP1, MAPKAPK3, MAPKAPK5, MAPKAPK5-AS1, MAPKBP1, MAPRE2, MAPT, MARCHF10-AS1, MARCHF2, MARCHF3, MARCHF4, MARCHF5,
MARCHF6, MARCHF6-DT, MARCHF7, MARCHF8, MARCHF9, MARCKS, MARF1, MARK1, MARK3, MARK4, MARVELD1, MARVELD2, MARVELD3, MAST1, MAST3, MAST4, MASTL, MAT2A, MAT2B, MATCAP1, MATN1, MATN1-AS1, MATR3, MAU2, MAX,
MAZ, MBD2, MBD3, MBD4, MBD5, MBD6, MBNL1, MBNL3, MBOAT1, MBOAT2, MBOAT7, MBP, MBTD1, MBTPS1, MCAM, MCC, MCCC1, MCCC2, MCF2L2, MCF2L2P1, MCFD2, MCL1, MCM2, MCM3, MCM3AP,
MCM3AP-AS1, MCM4, MCM5, MCM7, MCM8, MCM8-AS1, MCM9, MCMBP, MCOLN1, MCPH1, MCRIP1, MCRIP2, MCTP2, MDC1, MDFIC, MDH1, MDH1B, MDH2, MDK, MDM2, MDM4, ME1, MEAK7, MECOM, MECR,
MED1, MED10, MED13, MED14, MED15, MED17, MED20, MED22, MED23, MED25, MED26, MED29, MED31, MED4, MED8, MED9, MEF2A, MEF2C, MEF2C-AS1, MEF2C-AS2, MEF2D, MEGF8, MEGF9, MEI1, MEIOC,
MEIS2, MELTF, MELTF-AS1, MEMO1, MEN1, MEOX1, MEPCE, MEST, METAP1, METAP1D, Metazoa_SRP, METRN, METTL1, METTL15, METTL16, METTL21A, METTL22, METTL23, METTL25, METTL26, METTL2B, METTL3, METTL4, METTL5, METTL6,
METTL8, METTL9, MEX3A, MEX3B, MEX3C, MFAP3, MFF, MFF-DT, MFGE8, MFN2, MFNG, MFSD1, MFSD11, MFSD12, MFSD2B, MFSD6, MFSD8, MGAT1, MGAT2, MGAT3, MGAT4B, MGAT5, MGAT5B, MGC16275, MGLL,
MGME1, MGMT, MGP, MGRN1, MGST2, MGST3, MHENCR, MIA2, MIA2-AS1, MIA3, MIATNB, MIB1, MIB2, MICA, MICAL1, MICAL2, MICAL3, MICALL1, MICALL2, MICB, MICOS10, MICOS10-DT, MICOS13, MICU2, MID1,
MID1IP1, MIDEAS, MIDN, MIEF1, MIEF2, MIER1, MIF4GD, MIF4GD-DT, MIGA2, MILIP, MINCR, MINDY2, MINDY2-DT, MINDY4, MINK1, MINPP1, MIOS, MIP, MIPEP, MIPOL1, MIR1205, MIR1207, MIR1225, MIR1237, MIR1245B,
MIR1273C, MIR128-1, MIR1302-3, MIR130AHG, MIR135B, MIR142HG, MIR148A, MIR150, MIR152, MIR153-1, MIR1538, MIR155HG, MIR188, MIR191, MIR194-1, MIR194-2HG, MIR2113HG, MIR223HG, MIR22HG, MIR23A, MIR25, MIR27A, MIR298, MIR302A, MIR302C,
MIR302CHG, MIR302D, MIR3131, MIR3142HG, MIR3143, MIR3150BHG, MIR3153, MIR3187, MIR3188, MIR3189, MIR3190, MIR3199-2, MIR3613, MIR3621, MIR365BHG, MIR3662, MIR3667HG, MIR3678, MIR3681HG, MIR378D2HG, MIR3912, MIR3913-1, MIR3939, MIR3945, MIR425,
MIR4252, MIR4281, MIR4293, MIR4425, MIR4435-2HG, MIR4437, MIR4453HG, MIR4471, MIR4487, MIR4493, MIR4505, MIR4507, MIR4512, MIR4513, MIR4515, MIR4519, MIR451B, MIR4522, MIR4526, MIR4530, MIR4537, MIR4538, MIR4539, MIR4645, MIR4664,
MIR4665, MIR4672, MIR4674, MIR4690, MIR4697HG, MIR4706, MIR4710, MIR4727, MIR4729, MIR4734, MIR4754, MIR4757, MIR4999, MIR5087, MIR5091, MIR5188, MIR5191, MIR5194, MIR532, MIR548AU, MIR548H2, MIR550B1, MIR567, MIR5684, MIR5695,
MIR5696, MIR5700, MIR574, MIR5787, MIR607, MIR6077, MIR6083, MIR6090, MIR615, MIR616, MIR638, MIR648, MIR6509, MIR6781, MIR6790, MIR6799, MIR6813, MIR6821, MIR6853, MIR6860, MIR6871, MIR7-2, MIR7-3, MIR7-3HG, MIR7106,
MIR7111, MIR7155, MIR759, MIR760, MIR762HG, MIR766, MIR8074, MIR885, MIR9-1, MIR9-1HG, MIR9-3HG, MIR933, MIRLET7I, MIRLET7IHG, MIS18A, MIS18BP1, MISFA, MISP3, MITD1, MIX23, MKLN1, MKNK1, MKNK2, MKRN1, MKRN2,
MKRN2OS, MLC1, MLEC, MLF1, MLF1-DT, MLH1, MLLT10, MLLT6, MLST8, MLX, MLXIP, MLYCD, MMACHC, MMP11, MMP23B, MMP25, MMP9, MMRN2, MMS22L, MMUT, MNAT1, MND1, MNDA, MNS1, MOB1A,
MOB3A, MOB3C, MOB4, MOCOS, MOCS2-DT, MOGS, MON1A, MON1B, MON2, MORC3, MORF4L1, MORN1, MORN2, MOSPD1, MOSPD3, MOV10, MOV10L1, MPC1, MPC2, MPDU1, MPDU1-AS1, MPEG1, MPG, MPHOSPH6, MPHOSPH8,
MPHOSPH9, MPLKIP, MPND, MPO, MPP1, MPP7, MPPE1, MPRIP, MPST, MPV17, MPV17L2, MPZL1, MRAP2, MREG, MRGBP, MRM1, MRM2, MRNIP, MRNIP-DT, MROCKI, MROH1, MRPL1, MRPL11, MRPL12, MRPL15,
MRPL16, MRPL17, MRPL18, MRPL2, MRPL20, MRPL21, MRPL24, MRPL3, MRPL30, MRPL33, MRPL34, MRPL35, MRPL36, MRPL38, MRPL39, MRPL4, MRPL40, MRPL41, MRPL42, MRPL44, MRPL45, MRPL48, MRPL51, MRPL52, MRPL53,
MRPL54, MRPL57, MRPL58, MRPS10, MRPS12, MRPS14, MRPS15, MRPS17, MRPS18A, MRPS18B, MRPS18C, MRPS2, MRPS23, MRPS24, MRPS25, MRPS26, MRPS27, MRPS28, MRPS31, MRPS31P5, MRPS34, MRPS5, MRPS6, MRPS7, MRRF,
MRS2, MRTFA, MRTFB, MRTO4, MS4A1, MS4A14, MS4A6A, MS4A7, MSANTD3, MSC, MSC-AS1, MSGN1, MSH3, MSH4, MSI1, MSI2, MSL1, MSL2, MSL3, MSL3P1, MSLNL, MSMO1, MSMP, MSN, MSRA,
MSRB1, MSRB2, MST1, MSX1, MT-ND1, MT-ND3, MT-ND4L, MT-RNR1, MT-TF, MT-TG, MT-TL1, MT-TP, MT-TR, MT2A, MTA1, MTA2, MTA3, MTAP, MTARC1, MTCL2, MTCO3P47, MTCP1, MTDH, MTERF1, MTERF2,
MTERF3, MTERF4, MTF1, MTF2, MTFP1, MTFR1, MTFR1L, MTFR2, MTG1, MTHFD1, MTHFD1L, MTHFD2L, MTHFR, MTHFS, MTIF2, MTIF3, MTLN, MTMR10, MTMR12, MTMR14, MTMR2, MTMR3, MTMR4, MTMR9LP, MTO1,
MTR, MTRES1, MTREX, MTRF1L, MTRFR, MTSS1, MTUS1, MTX1, MUC1, MUC12-AS1, MUC13, MUL1, MUS81, MUSK, MUTYH, MVB12A, MVD, MVK, MX1, MX2, MXD1, MXD3, MXD4, MXI1, MYADM,
MYB, MYBL1, MYBPC2, MYC, MYCBP, MYCBP2, MYCBP2-AS1, MYDGF, MYEOV, MYH10, MYH9, MYH9-DT, MYL12-AS1, MYL12A, MYL12B, MYL4, MYL5, MYL6B-AS1, MYLIP, MYLK3, MYNN, MYO15A, MYO15B, MYO16, MYO18A,
MYO18B, MYO19, MYO1B, MYO1C, MYO1E, MYO1G, MYO3B, MYO5B, MYO6, MYO7B, MYO9A, MYO9B, MYOF, MYORG, MYPN, MYPOP, MZB1, MZT2A, MZT2B, N4BP3, NAA10, NAA15, NAA16, NAA20, NAA35,
NAA38, NAA40, NAA80, NAAA, NAALAD2, NAB1, NAB2, NABP1, NABP2, NACC1, NACC2, NADK, NADK2, NADSYN1, NAE1, NAGA, NAGK, NAGLU, NAIF1, NALT1, NAMPT, NAMPT-AS1, NANOS3, NANP, NAP1L1,
NAPA, NAPEPLD, NAPRT, NAPSA, NAPSB, NARF, NARS1, NASP, NAT10, NAT14, NAV2, NAXD, NAXD-AS1, NAXE, NBEAL1, NBEAL2, NBN, NBPF11, NBPF19, NBR1, NCALD, NCAPD2, NCAPD3, NCAPG, NCAPG2,
NCAPH2, NCBP1, NCBP2-AS1, NCBP3, NCDN, NCEH1, NCF2, NCF4, NCK2, NCKAP5L, NCKIPSD, NCLN, NCOA1, NCOA2, NCOA3, NCOA4, NCOA7, NCOR1, NCOR2, NCR3, NCR3LG1, NCSTN, NDC1, NDC80, NDE1,
NDFIP2, NDFIP2-AS1, NDOR1, NDRG2, NDST2, NDUFA10, NDUFA11, NDUFA12, NDUFA13, NDUFA2, NDUFA5, NDUFA6, NDUFA6-DT, NDUFA7, NDUFAB1, NDUFAF1, NDUFAF3, NDUFAF4, NDUFAF5, NDUFAF6, NDUFAF7, NDUFAF8, NDUFB1, NDUFB10, NDUFB11,
NDUFB2, NDUFB2-AS1, NDUFB6, NDUFB7, NDUFB9, NDUFC1, NDUFC2, NDUFC2-KCTD14, NDUFS1, NDUFS2, NDUFS3, NDUFS5, NDUFS6, NDUFS7, NDUFV2, NDUFV2-AS1, NDUFV3, NEAT1, NECAB3, NECAP2, NECTIN1, NECTIN2, NEDD1, NEDD4L, NEDD9,
NEIL1, NEIL2, NEK11, NEK2, NEK3, NEK4, NEK6, NEK8, NEK9, NELFA, NELFB, NELFE, NEMF, NEMP1, NEMP2, NEMP2-DT, NENF, NEPRO-AS1, NETO2, NEU4, NEURL2, NEURL4, NEUROD4, NEUROG2, NEUROG3,
NF1P6, NF2, NFAT5, NFATC1, NFATC2, NFATC3, NFATC4, NFE2, NFE2L1, NFE2L1-DT, NFE2L2, NFE2L3, NFIA, NFIB, NFIC, NFIL3, NFIX, NFKB1, NFKB2, NFKBIA, NFKBID, NFKBIE, NFKBIL1, NFKBIZ, NFS1,
NFU1, NFYA, NFYB, NFYC, NGLY1, NGRN, NHEJ1, NHERF1, NHLRC2, NHLRC3, NHLRC4, NHSL1, NHSL3, NIBAN1, NIBAN2, NIBAN3, NICN1, NICOL1, NID2, NIF3L1, NIN, NINJ1, NINJ2-AS1, NIP7, NIPA1,
NIPA2, NIPAL1, NIPAL2, NIPSNAP1, NIPSNAP2, NIPSNAP3B, NIT2, NKAIN4, NKAP, NKAPP1, NKD1, NKG7, NKILA, NKPD1, NKTR, NLGN2, NLN, NLRC5, NLRP4, NLRX1, NMB, NME1, NME1-NME2, NME2, NME3,
NME6, NME7, NMNAT1, NMNAT3, NMRAL1, NMRK1, NMRK2, NMT1, NMT2, NMUR1, NOA1, NOAZFP, NOB1, NOC2L, NOC4L, NOCT, NOD1, NOG, NOL10, NOL11, NOL12, NOL3, NOL4, NOL4L, NOL7,
NOL8, NOL9, NOP14, NOP16, NOP2, NOP53, NOP56, NOP58, NOPCHAP1, NOS1AP, NOS3, NOSIP, NOTCH1, NOTCH4, NOX3, NOX5, NOXA1, NOXO1, NPAS1, NPAT, NPDC1, NPHP1, NPHP3, NPHP3-AS1, NPHP4,
NPL, NPLOC4, NPM1, NPR3, NPRL3, NPTN, NPTN-IT1, NPTX1, NQO2, NQO2-AS1, NR0B2, NR1D1, NR1D2, NR1H2, NR1H3, NR2C1, NR2C2, NR2F1, NR2F1-AS1, NR2F2-AS1, NR2F6, NR3C1, NR4A1, NR4A2, NR4A3,
NR6A1, NRAS, NRBF2, NRBP1, NRBP2, NRDC, NRG1, NRG4, NRIP1, NRL, NRM, NRP1, NRP2, NRROS, NRSN2-AS1, NRXN2, NRXN3, NSA2, NSD1, NSD2, NSFL1C, NSL1, NSMAF, NSMCE1, NSMCE1-DT,
NSMCE3, NSMCE4A, NSUN3, NSUN4, NSUN5, NSUN6, NSUN7, NT5C, NT5C2, NT5C3A, NT5DC2, NT5DC3, NT5DC4, NTAQ1, NTMT1, NTPCR, NTRK1, NUB1, NUBP2, NUBPL, NUCB2, NUCLEOLIN, NUDC, NUDCD1, NUDCD3,
NUDT1, NUDT12, NUDT15, NUDT16, NUDT16-DT, NUDT16L1, NUDT16L2P, NUDT17, NUDT18, NUDT19, NUDT4, NUDT6, NUDT8, NUDT9, NUF2, NUFIP1, NUMA1, NUMBL, NUP107, NUP153, NUP155, NUP160, NUP188, NUP210, NUP214,
NUP35, NUP37, NUP42, NUP43, NUP50, NUP50-DT, NUP54, NUP58, NUP62, NUP85, NUP88, NUP93, NUP93-DT, NUP98, NUTF2, NVL, NXF1, NXN, NXPH3, NXPH4, NXT1, NYAP1, OARD1, OAS3, OAT,
OAZ1, OBI1, OBSL1, OCEL1, OCIAD1, ODAD1, ODAD3, ODAPH, ODC1, ODR4, OFD1, OGA, OGFOD2, OGFOD3, OGFR, OGFR-AS1, OGFRL1, OGG1, OGT, OIP5-AS1, OLFM2, OLIG1, OLMALINC, ONECUT2, OPA1,
OPA3, OPTN, OR10V3P, OR56B3P, OR7E47P, ORAI1, ORAI2, ORAI3, ORC1, ORC2, ORC3, ORC5, ORC6, ORMDL1, ORMDL3, OS9, OSBP2, OSBPL11, OSBPL1A, OSBPL3, OSBPL8, OSBPL9, OSCP1, OSGEPL1, OSGEPL1-AS1,
OSGIN2, OSM, OSR2, OST4, OSTC, OSTF1, OSTM1, OTOA, OTOGL, OTOP2, OTUD1, OTUD3, OTUD4, OTUD5, OTUD6B, OTUD6B-AS1, OTUD7B, OTULIN, OTULIN-DT, OTX2, OVOL1-AS1, OXA1L, OXA1L-DT, OXLD1, OXNAD1,
OXR1, OXSM, OXSR1, OXTR, P2RX4, P2RX5, P2RX5-TAX1BP3, P2RX6, P2RY10, P2RY11, P2RY12, P2RY2, P2RY8, P3H1, P3H4, P4HA1, P4HA2, P4HB, P4HTM, PA2G4, PAAF1, PABIR2, PABPC1, PABPC4, PACC1,
PACS2, PACSIN1, PACSIN2, PACSIN3, PADI2, PAF1, PAFAH1B3, PAFAH2, PAH, PAICS, PAIP1, PAIP2, PAK1, PAK1IP1, PAK4, PALB2, PALD1, PALM, PALS1, PALS2, PAM, PAN2, PANK2, PANK3, PANK4,
PANX1, PAPLN, PAPPA, PAPSS2, PAQR3, PAQR4, PARAIL, PARD3, PARD3B, PARD6G, PARD6G-AS1, PARK7, PARL, PARN, PARP1, PARP10, PARP12, PARP14, PARP15, PARP16, PARP2, PARP3, PARP6, PARP8, PARP9,
PARPBP, PARVB, PASK, PATJ, PATL2, PATZ1, PAWRP1, PAX2, PAX6, PAX8, PAX8-AS1, PAXBP1, PAXBP1-AS1, PAXIP1, PBLD, PBRM1, PBX1, PBX1-AS1, PBX2, PBX3, PC, PCBD1, PCBD2, PCBP1, PCBP1-AS1,
PCBP2, PCCA, PCCB, PCDH1, PCDH10-DT, PCDHGC3, PCED1A, PCF11, PCGF2, PCGF3, PCGF5, PCGF6, PCID2, PCIF1, PCK2, PCLAF, PCM1, PCMT1, PCMTD1, PCMTD2, PCNA, PCNT, PCNX4, PCNX4-DT, PCOLCE,
PCOLCE-AS1, PCSK4, PCSK6, PCSK7, PCSK9, PCTP, PCYT1A, PDAP1, PDCD1, PDCD10, PDCD11, PDCD1LG2, PDCD4, PDCD5, PDCD6IP, PDCL3, PDCL3P6, PDE2A, PDE2A-AS1, PDE3B, PDE4A, PDE4C, PDE4D, PDE4DIP, PDE6B,
PDE6D, PDE7A, PDE8A, PDF, PDGFC, PDGFRL, PDHX, PDIA2, PDIA3, PDIA4, PDIA6, PDIK1L, PDK2, PDK4, PDLIM2, PDLIM4, PDLIM7, PDP1, PDP2, PDPK1, PDS5A, PDSS2, PDXDC1, PDXK, PDZD2,
PDZD7, PDZK1, PDZRN3, PEA15, PEAK1, PEAK3, PEBP4, PEBP4-AS1, PECR, PEDS1, PEDS1-UBE2V1, PELO, PELO-AS1, PEMT, PEPD, PER1, PER2, PER3, PERP, PES1, PEX10, PEX11B, PEX11G, PEX12, PEX13,
PEX14, PEX2, PEX3, PEX39, PEX5, PFAS, PFDN4, PFKFB2, PFKFB3, PFKFB3-AS1, PFKL, PFKM, PFN1, PFN2, PGAM1, PGAM1P5, PGAM5, PGAP2, PGAP3, PGBD1, PGBD2, PGBD4, PGBD5, PGD, PGK1,
PGLS-DT, PGM2, PGM3, PGM5P3-AS1, PGP, PGPEP1, PGRMC2, PGS1, PHACTR1, PHACTR2, PHACTR3, PHACTR4, PHAX, PHB1, PHB2, PHC2, PHC3, PHETA1, PHF1, PHF10, PHF11, PHF12, PHF13, PHF19, PHF2,
PHF21A, PHF21B, PHF23, PHF24, PHF3, PHF7, PHIP, PHKB, PHKG2, PHLDA1, PHLDA2, PHLDB1, PHLDB2, PHLPP1, PHLPP2, PHOSPHO1, PHPT1, PHRF1, PHTF1, PHYH, PI4KA, PIAS2, PIAS3, PIBF1, PICALM,
PICART1, PIDD1, PIERCE1, PIERCE2, PIGBOS1, PIGC, PIGG, PIGK, PIGL, PIGN, PIGO, PIGO-AS1, PIGP, PIGQ, PIGT, PIGV, PIGW, PIGX, PIGZ, PIH1D1, PIK3AP1, PIK3C2A, PIK3C2B, PIK3C3, PIK3CA,
PIK3CD, PIK3CD-AS1, PIK3CG, PIK3IP1, PIK3R1, PIK3R2, PIK3R3, PIK3R6, PIKFYVE, PILRA, PIM1, PIM3, PIMREG, PIN4, PINK1, PINX1, PIP4K2B, PIP4K2C, PIP4P2, PIP5K1C, PIP5KL1, PIPOX, PIRAT1, PISD, PITHD1,
PITPNA, PITPNB, PITPNC1, PITPNM1, PITPNM2, PITRM1, PITX3, PIWIL4, PJA2, PJVK, PKD1, PKD1-AS1, PKD1P6, PKHD1L1, PKIA, PKIG, PKM, PKMYT1, PKN2, PKN3, PKP3, PKP4, PLA1A, PLA2G12A, PLA2G15,
PLA2G4D, PLA2G4E-AS1, PLA2G6, PLAA, PLAAT2, PLAAT3, PLAC8, PLAG1, PLAGL1, PLAT, PLAU, PLAUR, PLB1, PLBD2, PLCB3, PLCD3, PLCG1, PLCG1-AS1, PLCL1, PLCL2, PLCXD1, PLCXD2, PLD1, PLD2, PLD3,
PLEC, PLEK, PLEKHA2, PLEKHA3, PLEKHA6, PLEKHA8, PLEKHA8P1, PLEKHB2, PLEKHF1, PLEKHF2, PLEKHG1, PLEKHG2, PLEKHG3, PLEKHG4, PLEKHH3, PLEKHJ1, PLEKHM1, PLEKHM3, PLEKHO1, PLEKHO2, PLGRKT, PLIN2, PLIN3, PLIN5, PLK2,
PLK3, PLK4, PLLP, PLOD2, PLOD3, PLPP1, PLPP3, PLPP5, PLPP6, PLPPR1, PLPPR2, PLPPR3, PLS1, PLSCR1, PLSCR3, PLSCR4, PLVAP, PLXDC1, PLXNA1, PLXNA3, PLXNB1, PLXNB2, PLXNB3, PLXNC1, PLXND1,
PM20D1, PM20D2, PMAIP1, PMCH, PMEPA1, PMFBP1, PML, PMPCA, PMS1, PMS2, PMS2CL, PMS2P3, PMS2P4, PMVK, PNCK, PNKP, PNMA1, PNMA8C, PNMT, PNN, PNOC, PNPLA2, PNPLA4, PNPLA7, PNPLA8,
PNPO, PNRC1, PNRC1-DT, PNRC2, POC1A, POC5, POFUT1, POFUT3, POFUT4, POGK, POGLUT2, POGLUT3, POLA2, POLB, POLD1, POLD3, POLD4, POLDIP2, POLDIP3, POLE, POLE3, POLG, POLG-DT, POLG2, POLL,
POLM, POLN, POLR1A, POLR1B, POLR1C, POLR1G, POLR2B, POLR2C, POLR2D, POLR2E, POLR2F-AS1, POLR2H, POLR2J3-UPK3BL2, POLR2K, POLR2L, POLR3B, POLR3C, POLR3E, POLR3G, POLR3GL, POLR3K, POM121, POMK, POMP, POMT2,
PON2, POP4, POP7, POR, POT1, POU2AF1, POU2F1, POU4F1, POU6F1, PPA2, PPAN, PPAN-P2RY11, PPARD, PPARG, PPAT, PPCDC, PPCS, PPFIA1, PPFIA3, PPFIBP1, PPFIBP2, PPHLN1, PPIA, PPID, PPIE,
PPIH, PPIL2, PPIL3, PPIL4, PPIL6, PPIP5K2, PPM1A, PPM1B, PPM1D, PPM1F, PPM1G, PPM1H, PPM1J, PPM1L, PPM1M, PPOX, PPP1CA, PPP1CC, PPP1R10, PPP1R12A, PPP1R12B, PPP1R12C, PPP1R14A, PPP1R14B, PPP1R14B-AS1,
PPP1R15A, PPP1R16A, PPP1R16B, PPP1R18, PPP1R1C, PPP1R2, PPP1R21, PPP1R35, PPP1R35-AS1, PPP1R37, PPP1R3B, PPP1R3E, PPP1R42, PPP1R8, PPP1R9B, PPP2CA, PPP2CB, PPP2R1A, PPP2R2A, PPP2R2D, PPP2R5A, PPP2R5B, PPP2R5C, PPP2R5CP, PPP2R5D,
PPP2R5E, PPP3CA, PPP3CA-DT, PPP3CB-AS1, PPP3CC, PPP3R1, PPP4R1, PPP4R2, PPP4R3A, PPP4R3B, PPP4R3B-DT, PPP5C, PPP5D1P, PPP6C, PPP6R1, PPP6R2, PPP6R3, PPTC7, PPWD1, PRADC1, PRAF2, PRAME, PRAMENP, PRANCR, PRC1,
PRCC, PRCP, PRDM1, PRDM10, PRDM10-DT, PRDM11, PRDM15, PRDM2, PRDM5, PRDM6, PRDM6-AS1, PRDM8, PRDX1, PRDX2, PRDX5, PRDX6, PRECSIT, PRELID1, PRELID2, PRELID3A, PRELID3B, PREP, PREX1, PRH1, PRH1-PRR4,
PRICKLE1, PRICKLE2-AS3, PRICKLE3, PRIM1, PRIMPOL, PRKAB1, PRKAB2, PRKACA, PRKAG1, PRKAR1A, PRKAR1B, PRKAR1B-AS1, PRKAR2A, PRKAR2A-AS1, PRKAR2B, PRKCB, PRKCD, PRKCE, PRKCH, PRKCSH, PRKCZ, PRKD2, PRKRA, PRLR, PRMT1,
PRMT2IP, PRMT9, PROB1, PRODHLP, PROM1, PRORSD1P, PROS1, PROSER1, PROSER2-AS1, PRPF18, PRPF31, PRPF38A, PRPF38B, PRPF39, PRPF39-DT, PRPF40A, PRPF40B, PRPF6, PRPSAP1, PRPSAP2, PRR14L, PRR3, PRR4, PRR5, PRR7,
PRRC1, PRRC2A, PRRC2B, PRRC2C, PRRG4, PRRT2, PRSS16, PRSS2, PRSS27, PRSS55, PRTG, PRXL2B, PRXL2C, PSAT1, PSCA, PSD, PSD4, PSEN1, PSEN2, PSIP1, PSMA1, PSMA7, PSMB1, PSMB10, PSMB3,
PSMB8, PSMB8-AS1, PSMB9, PSMC2, PSMC3, PSMC3IP, PSMC3P1, PSMC4, PSMC5, PSMD10, PSMD12, PSMD13, PSMD14, PSMD14-DT, PSMD3, PSMD4, PSMD5, PSMD6, PSMD7, PSMD7-DT, PSMD8, PSMD9, PSME2, PSME2P3, PSME3,
PSME3IP1, PSME4, PSMF1, PSMG1, PSMG2, PSMG3, PSMG3-AS1, PSMG4, PSPH, PSRC1, PSTK, PTAFR, PTBP1, PTBP3, PTCD1, PTCD2, PTCH1, PTDSS1, PTDSS2, PTEN, PTER, PTGES2, PTGES2-DT, PTGES3, PTGIS,
PTGR3, PTH1R, PTK2, PTK2B, PTK6, PTMA, PTMS, PTOV1, PTOV1-AS1, PTP4A2, PTPA, PTPDC1, PTPMT1, PTPN11, PTPN12, PTPN13, PTPN18, PTPN2, PTPN21, PTPN22, PTPN23, PTPN23-DT, PTPN4, PTPN6, PTPN7,
PTPRC, PTPRD, PTPRF, PTPRH, PTRH1, PTRHD1, PTTG1IP, PTTG3P, PUF60, PUM1, PUM3, PURA, PURB, PURG, PUS1, PUS10, PUS7, PUSL1, PVR, PVRIG, PVT1, PXDNL, PXK, PXMP2, PXN,
PXN-AS1, PXT1, PXYLP1, PYCR1, PYCR2, PYCR3, PYGB, PYGL, PYGO1, PYM1, PYROXD1, PYURF, QDPR, QNG1, QPCTL, QRICH1, QSER1, QSOX1, R3HCC1, R3HDM1, R3HDM2, R3HDM2-DT, RAB10, RAB11A, RAB11B,
RAB11FIP1, RAB11FIP4, RAB14, RAB15, RAB18, RAB1A, RAB20, RAB21, RAB23, RAB24, RAB26, RAB27A, RAB28, RAB29, RAB2A, RAB30, RAB30-DT, RAB32, RAB33B, RAB33B-AS1, RAB34, RAB35, RAB3A, RAB4A, RAB4A-AS1,
RAB4B, RAB5A, RAB5IF, RAB6A, RAB8A, RAB8B, RABAC1, RABEP2, RABEPK, RABGAP1, RABGAP1L, RABGAP1L-DT, RABGEF1, RABGGTA, RABGGTB, RABIF, RABL3, RAC1, RAD1, RAD17, RAD23A, RAD23B, RAD50, RAD51, RAD51AP1,
RAD51B, RAD51C, RAD52, RAD54B, RAD9A, RAD9B, RADX, RAET1E-AS1, RAET1K, RAF1, RAG1, RAI1, RALA, RALB, RALGAPA1, RALGAPA2, RALGAPB, RALGDS, RALY, RAN, RANBP1, RANBP17, RANBP2, RANBP6, RANBP9,
RANGAP1, RANGRF, RAP1A, RAP1B, RAP1GAP, RAP2B, RAP2C, RAP2C-AS1, RAPGEF1, RAPGEF2, RAPGEF3, RAPGEF5, RAPGEF6, RAPGEFL1, RARA, RARS1, RARS2, RASA1, RASA3, RASD2, RASGEF1B, RASGRP1, RASGRP2, RASGRP3, RASIP1,
RASL11A, RASSF1, RASSF1-AS1, RASSF4, RASSF5, RASSF8, RAVER1, RB1, RB1-DT, RB1CC1, RBAK, RBBP4, RBBP5, RBBP6, RBBP7, RBBP8, RBBP9, RBFA, RBIS, RBKS, RBL1, RBL2, RBM10, RBM12, RBM12B,
RBM12B-DT, RBM14, RBM14-RBM4, RBM15, RBM15B, RBM17, RBM18, RBM20, RBM23, RBM25, RBM26, RBM26-AS1, RBM27, RBM27-POU4F3, RBM28, RBM33, RBM33-DT, RBM38, RBM39, RBM4, RBM42, RBM43, RBM45, RBM47, RBM4B,
RBM5-AS1, RBM6, RBM7, RBM8A, RBMS3-AS3, RBMX, RBP5, RBPJ, RBSN, RBX1, RC3H1, RC3H1-DT, RC3H2, RCAN1, RCBTB2, RCC1, RCC1L, RCC2, RCC2-AS1, RCCD1, RCE1, RCHY1, RCN2, RCOR1, RCOR3

Factor: BCL11A (BCL11 transcription factor A)
